Organism: Homo sapiens
Source: miEAA, miRTarBase mature

microRNAs (42):
hsa-miR-100-5p, hsa-miR-124-3p, hsa-miR-125a-5p, hsa-miR-1305, hsa-miR-140-3p, hsa-miR-16-5p, hsa-miR-18a-3p, hsa-miR-193b-3p, hsa-miR-21-5p, hsa-miR-218-5p, hsa-miR-29a-3p, hsa-miR-29b-3p, hsa-miR-29c-3p, hsa-miR-3185, hsa-miR-335-3p, hsa-miR-421, hsa-miR-4272, hsa-miR-4318, hsa-miR-4504, hsa-miR-4693-5p, hsa-miR-4709-5p, hsa-miR-4716-5p, hsa-miR-495-3p, hsa-miR-498-5p, hsa-miR-505-3p,
hsa-miR-542-3p, hsa-miR-562, hsa-miR-5682, hsa-miR-5688, hsa-miR-637, hsa-miR-6808-3p, hsa-miR-6871-3p, hsa-miR-7-1-3p, hsa-miR-7-2-3p, hsa-miR-7159-5p, hsa-miR-758-3p, hsa-miR-767-5p, hsa-miR-769-3p, hsa-miR-8070, hsa-miR-892a, hsa-miR-92a-3p, hsa-miR-99a-5p

microRNA set: COL4A1
